Organism: Homo sapiens
Source: Enrichr library Orphanet Augmented 2021
Set type: genes associated with a disease
Resource: http://www.orphadata.org/

Genes (101):
IRX2, ATP6V0A4, PMEL, GPR143, GPR37, CGNL1, SHROOM2, ENTREP1, ARFGEF3, MYO10, CTSV, AC007325, ERBB3, NHSL1, SH3BP4, ESRP2, KRT8, SYT7, KIF12, GRHL2, OVOL1, GRB7, RAB17, WWC1, SLC7A2,
KRT18, BCAM, TMEM125, SEMA3F, SOX13, PCDH1, OVOL2, VWA1, DMRTA1, PLXNB1, RAB25, AP1M2, MAL2, PCDHA11, TBC1D16, DSP, PCDHA12, CGN, TSPAN6, CADPS2, YAP1, EPCAM, TJP1, TMEM132A, FNBP1L,
ARHGAP39, CLDN4, RBBP8NL, NRG3, FRAS1, SPTBN2, MMP15, SLC44A3, C1orf226, PTPRF, GOLT1A, CTNND1, NHSL3, SHROOM3, IGSF3, GYG2, PLEKHH1, PRXL2A, ERBB2, SOWAHB, IGSF9, CDS1, PRSS8, C11orf52, C1orf210,
EFNB3, KCNS3, KRT19, ARHGEF16, CDH1, CAMSAP3, NALF2, LAD1, RIPK4, BAMBI, COL4A5, CXADR, CKMT1A, EPN3, SEZ6L2, ETNK2, AIF1L, PCDHAC2, CLDN3, DDR1, CDH3, CLDN6, LYPD6, ESRP1, CBLC,
LRATD2

Set: X-linked recessive ocular albinism ORPHA:54
